# ZNF23 (zinc finger protein 23)

Organism: Homo sapiens
Source: ChEA3, ARCHS4 co-expression library
Content: the 300 genes whose expression follows the factor's most closely across public RNA-seq samples

Co-expressed genes (300):
CTR9, PTGER4, SPIN2A, MDN1, EXOC4, OR7A17, TIPE1, THUMPD1, LCN12, PHRF1, HOXB4, LHFPL5, BIN2, DNAAF11P1, RPL23AP95, SEPTIN12, IRF2BPL, TMPRSS11BNL, RBM26, SPIN2B, AK7, SEC14L4, CHCHD5, UBN1, U2AF2,
FBXO36, APH1A, WSB1, CCDC38, SZRD1, TVP23C, SSBP2, ZNF292, HNRNPL, NACC1, ATAT1, SCAMP1, RAB5C, TSPYL1, SRP19, MORF4L2, YTHDF2, OR4T1P, MOGS, UPF1, WDR1, HNRNPUL1, CACNB2, PRKCSH, INPPL1,
CAPNS1, ATXN7L3, GSTA4, PNMA8A, CCT6A2P, MLLT11, GANAB, BAG6, FAM135A, MARCHF6, ZNF441, TUBA1A, SCG3, DNM2, NELFB, CSNK1G2, PRPF19, ZBTB7B, HDGF, TLN1, TRAF7, CHMP4B, SGCE, AKT1, SDF4,
MINK1, CATSPERG, RAB35, PPP6R1, IGDCC4, CSNK1A1, PRRC2A, CENPB, NUCB1, MTA2, MGAT4B, MYH9, ZNF20, GNB2, TOGARAM2, DPH6, NPAP1, DAZAP1, SUPT6H, THAP5, TBL1XR1, SBNO2, ISY1-RAB43, GATAD2A, ZNF502,
DNAJC5, SPAG16, INTS1, RGPD5, ARF3, CANT1, CRMP1, RAB1B, EFCAB6, GNAI2, PPP1CB, FAM234B, IRAK1, GNB1, SMG5, CXADR, PACSIN2, CTDNEP1, LASP1, EEF2, EIF4G1, TRIM28, TMEM259, MARK2, ARHGDIA,
RPS6KA4, SRP9, CCDC57, FBRS, NREP, LAMP1, PTPA, ANXA11, CAPZB, SEPTIN9, PBX2, CLUH, METTL15, SEC22B, ASB18, KDM5C, SIKE1, GABARAPL2, ABHD17A, ACTN4, PDZD7, PTEN, LRRC59, SBF1, PRKACA,
PFN2, KLF16, EPHA10, CAPN1, CYBA, MAPKAPK2, MRPS31P5, ZNF598, NFE2L1, GRINA, BLTP2, RPS9, SS18L2P2, ZSCAN30, MSMO1, FLII, ERGIC1, TKT, CORO1B, PLA2G4C, PCNX3, GFOD2, LIN7C, GRK2, ANKRD20A19P,
TAOK2, EEF1D, DNAAF6, ZC3H7B, TSPAN10, GLYR1, CFAP221, RAB2B, ATP1A1, ZNF787, BEX1, SF3A1, MARCKS, TRIM25, CSK, SH3BP5L, ZNF518A, STRN4, ZFAND6, NOP9, SCRIB, CIC, MSN, RUFY2, NICN1,
INO80D, CTAGE7P, FXYD6, FNBP1L, ERF, RAPGEF1, TMEM266, PLCB3, LY6G5C, PACRGL, MYO9B, ZBED8L, SART1, CDK8, HNRNPUL2-BSCL2, CARM1, MGAT1, SF1, MAP3K11, ZNF865, DAAM1, SND1, ZDHHC15, SAR1B, EFHD2,
PNPLA6, ANAPC2, ESRRA, TMED9, SCAF1, PPP1R12C, CALM2, SLC35G2, OGFR, RNFT2, ZYX, PKN1, AP1B1, P4HB, MRPL42, CTDSP1, BTBD2, RAD23B, RNF103, COQ10B, SMARCD2, CD160, ANKRD46, MPPED2, MAGEH1,
UBA52, ZNF793, CDY22P, NOL4, DVL1, TIGD1, ZNF726, CDC42BPB, INF2, MORF4L1, RXRA, PRR12, LCLAT1, VASP, REXO1, PPIP5K2, EIF5A, EIF1B, ARHGEF11, UFM1, RO60, LRP10, YKT6, CRB1, FLNA,
PGAP6, WIPF3, ZNF626, NIM1K, F2RL3, CCDC90B, KCNV1, SOX6, KIAA0232, AKR1B15, TGFB1, EHBP1L1, HNRNPUL2, ARAP1, PPP1R18, EPPIN, MED21, NCOR2, HNRNPAB, IFT38, POU5F2, RPL5P9, DCAF15, CRYZL1, FAM76A
